# TG(18:0/20:3(5Z,8Z,11Z)/20:4(8Z,11Z,14Z,17Z))

Organism: Homo sapiens
Source: Harmonizome dataset HMDB Metabolites of Enzymes
Set type: metabolite
Association: protein-metabolite associations by manual literature curation
Measurement: association by literature curation

Genes (34):
- MOGAT2 (monoacylglycerol O-acyltransferase 2)
- CPT1B (carnitine palmitoyltransferase 1B)
- LPL (lipoprotein lipase)
- SLC27A1 (solute carrier family 27 member 1)
- MGLL (monoglyceride lipase)
- MOGAT1 (monoacylglycerol O-acyltransferase 1)
- LIPA (lipase A, lysosomal acid type)
- PLB1 (phospholipase B1)
- LIPF (lipase F, gastric type)
- PNPLA4 (patatin like domain 4, phospholipase and triacylglycerol lipase)
- APOA1 (apolipoprotein A1)
- PNLIPRP2 (pancreatic lipase related protein 2 (gene/pseudogene))
- CES1 (carboxylesterase 1)
- P4HB (prolyl 4-hydroxylase subunit beta)
- PNPLA3 (patatin like domain 3, 1-acylglycerol-3-phosphate O-acyltransferase)
- DGAT1 (diacylglycerol O-acyltransferase 1)
- APOB (apolipoprotein B)
- APOE (apolipoprotein E)
- APOA5 (apolipoprotein A5)
- CETP (cholesteryl ester transfer protein)
- LIPG (lipase G, endothelial type)
- CEL (carboxyl ester lipase)
- PNLIP (pancreatic lipase)
- PNLIPRP1 (pancreatic lipase related protein 1)
- APOA4 (apolipoprotein A4)
- LIPE (lipase E, hormone sensitive type)
- CPT2 (carnitine palmitoyltransferase 2)
- MOGAT3 (monoacylglycerol O-acyltransferase 3)
- APOC3 (apolipoprotein C3)
- CPT1A (carnitine palmitoyltransferase 1A)
- MTTP (microsomal triglyceride transfer protein)
- CD36 (CD36 molecule (CD36 blood group))
- LIPC (lipase C, hepatic type)
- DGAT2 (diacylglycerol O-acyltransferase 2)

Link: http://www.hmdb.ca/metabolites/HMDB45014
